Structure: hyp_hook
Species: Caenorhabditis elegans
Database: WormBase anatomy annotations
Description: Hypodermis associated with hook sensillum of male, contains nucleus P11.ppaa
Identifier: WBbt:0004374
Parent terms: is a hook hypodermal cell

Genes expressed here (2):
- cog-1 (Homeobox domain-containing protein): WBPaper00005610
- mab-5 (Homeobox protein mab-5): WBPaper00001798
